Organism: Homo sapiens
Source: TFLink, small- and large-scale evidence (part 3 of 4)

Targets, continued:
SEZ6L, APOL6, PYY, NRN1, CEBPZOS, LYPLAL1, KGD4, HERPUD2, PIGT, FUNDC1, OR2V2, TMEM140, KIF9, SLC41A2, CFAP57, ZNF236, HLA-DPA1, NAXE, TAF1B, DDX24, UBE2L3, ZNF616, NF2, ZNF747, LXN,
UAP1, CDK2AP2, MORN5, SLC44A2, ZBTB12, SPIDR, CHCHD4, CDKN1B, CNNM3, CELSR2, ZNF217, UQCC3, MCM2, MAP3K21, RNF115, KIAA1143, PHF5A, SLC25A4, ZMIZ1, WDR90, APOBEC3G, NAPSA, ARL14EP, PDE4A, ZDHHC15,
CYTIP, AEBP2, BGLAP, MIMS1, TRUB2, GLIPR1L2, PTRHD1, ACKR2, COPS7B, XKR9, CCDC184, ZNF550, HERC1, DSN1, MCRIP1, CFAP44, NUAK2, PTPRK, GZMK, SDHAF2, KATNA1, CLK2, WFDC3, FBXO7, URGCP,
ACOT13, KCNG3, ARL4A, AIF1L, MTOR, IFITM5, PLEKHG4, AHCY, RARS2, AKAP7, SENP6, GINS2, P3H4, TMEM87B, DNAJC19, CHMP2B, SNTG2, TRAJ40, SCAND1, RHOBTB2, KCNC4, ZCCHC7, QKI, PFN3, CFAP43,
PDGFA, PDE4DIP, RELL2, STON1, DHDDS, SLC41A1, UACA, AFDN, MRPS25, PSMA6, JMJD7, ZNFX1, SEPHS2, HERC4, SMIM10L2A, ATAT1, H1-4, THOC2, PIK3CB, CDK20, SNX15, PSMA1, ZFAND4, FIMP1, SYNGR3,
NKAIN4, FOXP1, UQCC1, SDR39U1, DVL3, PRMT7, OLA1, ORMDL1, METTL8, GARRE1, PGBD3, E2F8, GPT2, ELP1, GPR171, ELMO3, PIP5K1A, PARL, PHF20, PALS2, RCE1, C11orf91, MYEOV, MIR9-1HG, LDHD,
MRPS27, TACO1, SAMHD1, SKIL, ULK2, LSR, WDR47, FAM3C, TXNDC11, RNF7, BTN2A1, TEX54, UCP2, SPCS1, ATG4B, ENTPD7, TRPC7, FAM228B, ZMYM1, AHNAK2, SLK, ABHD12, GFI1B, AKAP3, HERC3,
LAMP1, MON1B, ORAI2, TBC1D20, TPP1, PPIH, NFIC, CSE1L, UBASH3A, ACSM1, RAB14, LRATD2, DDX47, PCK2, TMEM109, PUS3, RBBP7, SLC25A28, PTK7, LIAS, L2HGDH, RFPL2, RPA2, METTL6, DCAKD,
AGAP2, CASTOR1, BBIP1, FAM43A, SLC25A47, TP53I13, TXNRD3, IFI27L2, CTNNBIP1, SCFD2, PPP1R13B, CLCN5, WHR1, CCNI, ATE1, ILDR2, MLH1, ENG, NR4A2, TRIM62, HELB, ANLN, SNAPC3, CHTOP, GRIP2,
STAP1, ETFRF1, TESC, GPRASP3, TFB1M, HAUS4, ZNF132, SLC27A4, ZNF785, PIGK, WNT8A, PARS2, CHCHD6, ACAD10, EIF3F, BRSK2, ASIC1, ZNF484, GFM2, CDC20B, VPS41, PTPA, DNAJC27, NUDT16L1, MAP4K3,
PPP2CA, CCDC154, HIP1, AXIN2, SGF29, ACTN1, ARHGEF1, GHRL, TRAJ5, RAB7A, ZNF383, GIMAP4, PREX1, KMO, CMTR2, DDIT3, ADGRF3, C8orf44, PRRC2B, MCTP2, GLDC, TMEM260, VSIG8, TNNT3, TIAM1,
TPRKB, PLD1, TRAF4, ADTRP, ARHGAP5, LTO1, COQ4, TXNRD1, DDAH2, GPATCH8, TRAF3, IFI16, LAIR1, MVP, PPP1R27, GOLM2, KLF3, LEFTY1, LCA5L, PLCD3, PPM1A, YARS1, TMEM190, SDHB, TEX2,
CDON, CDKL3, DHRS3, AKT2, KANSL3, TMED2, LZTS1, RAD17, NEMP1, MAFB, SURF4, THUMPD1, CDK13, HPS4, BCKDHA, HDAC4, SLC14A1, ZNF552, TCERG1, DNAAF10, SLC9A9, ZC3H11D, ABLIM1, BAHD1, SERPINE2,
KLF13, SETX, ICA1L, STX12, LATS1, SUPT7L, PITPNM2, GTF2H1, GDF11, HNRNPF, HSPE1, ISYNA1, FBXW2, TMED8, NAA35, MED19, CAMSAP1, TOP2A, INPP5A, MAP3K14, SLC22A4, RAMAC, CERT1, LRCH1, TAPBP,
TIRAP, SKA1, MRPL19, HMBS, ODF2, TMEM204, LTN1, SGTB, SLF1, ZDHHC16, OAT, C14orf132, NOM1, VPS53, ZNF276, ZNF398, TAGLN, H2BC17, USP21, TRAJ19, TMEM80, BCL9, AP1M1, ASAP3, TSPAN32,
RWDD4, RCN3, ACSL4, PYGM, TMEM106C, ASB2, RBAK-RBAKDN, P2RY10, BABAM2, LHFPL6, CLTC, FAM111A, P2RX7, CPSF7, CSNK2B, CRYL1, EXOC6B, C19orf12, INO80B, ASDURF, CCSER1, DISP3, TARBP2, FAM227A, XAF1,
ADAMTS6, BCL10, ITPR3, TMEM234, NUP93, EBF1, ZFHX4, FAM124B, TRAJ38, FAM222B, RO60, KCNIP4, RAD54B, EFNA5, IRF2, SLC22A17, MTBP, PGGHG, KDM6B, NUSAP1, EED, ORAI3, LCN10, ARHGEF6, MTHFD1L,
DNAH6, GET1, TMEM242, DBT, EYA3, CCDC22, NT5DC1, DENND10, NANS, NDUFA7, CFAP184, RBBP4, FCHSD2, SIRT6, ZNF584, CPSF6, LRRCC1, ARHGAP15, EEF1E1-BLOC1S5, ZNF239, CARD8, KLRG1, ARFGEF1, WDFY1, MYOM3,
CEP128, KLHL23, CSPG5, AARSD1, ATM, HSP90AB1, AGO1, BPTF, TMED5, PRKAB1, RIMOC1, UBE2F-SCLY, PDCL3, CTDSP1, SCARB1, SLC25A6, MPHOSPH6, FEM1B, EFNA4, HMGCL, MARCHF5, CUEDC1, TSFM, ZNF480, NUP58,
LARGE1, YIF1B, VIPAS39, RBM48, C14orf93, PARG, GNB1L, BRD7, GDPD1, ABR, DYNC1I1, DNA2, CLIC4, LRSAM1, RBKS, MYB, NADK, DDIT4, OST4, PANX1, NT5DC2, CCNY, CCDC102B, TATDN2, STN1,
POLR3K, UBTF, NCLN, TMEM116, N4BP1, LANCL2, ANTXR2, ECM1, RAB39B, UBN1, CLPTM1L, MRPL22, MORF4L1, SMKR1, CHMP4A, ARHGDIA, ZFP90, ADAM11, CLPB, ZNF324B, GPBP1, CASP6, CCNG2, GTF2E2, HOXA4,
TRAJ13, TRIM66, ARHGEF33, DTNB, BLVRB, MED6, ATOSB, AGFG1, EBI3, PBX3, CRYBB2, PRDX6, AQP11, APIP, ITGA3, LHFPL1, RHOBTB1, PFKFB1, TRAF1, DBF4B, SAP30, EIF1AX, NF1, SMC1B, LSP1,
HNRNPM, CD99, IMPDH2, ANKAR, ZSCAN22, ZNF688, ISM1, CDC40, CYP2A7, SLC26A4, DRC11L, SLC7A11, FNDC8, HMCN1, NIP7, TPCN1, ZNF786, PRR5-ARHGAP8, RNPEP, INPP5E, RNF8, TENT5A, RAD23A, RNF144A, TMEM243,
ACSL3, HDGFL3, AMOT, MARCKSL1, SLC9A7, SON, CKS1B, MAPKBP1, ZNF222, CCDC14, ELP4, ZC3H7A, RFX7, METTL14, UPF1, RPTOR, PCDHGA10, GEMIN4, ARHGAP11A, CBX3, ANKRD26, HDAC5, RBBP8NL, RGS12, LPCAT1,
YAF2, REM2, TMBIM6, CPOX, FKBP5, PPM1D, USP38, OGT, GRK5, ZFAND5, SH3BGRL3, LIMD1, TARS3, SOCS4, OXER1, ANKRD44, TOM1, DUSP18, PYROXD2, RBM15B, LRP2BP, SPRY3, RNF152, CCP110, ZDHHC17,
RNF19B, IQCB1, MAPK10, PLEKHA3, ARHGAP30, ISCA2, HMBOX1, GLIPR2, MNAT1, PSTK, TPM3, FAM89B, PDIA2, PIM3, OASL, OAF, H4C1, UBE2D2, GPR19, PLCG1, MYBL1, LONP2, SGTA, ATP8A1, NUBPL,
C19orf81, KIAA0753, PKD1, EML2, HSPA14, GDI1, TIMM10B, NELFB, CMC4, S1PR2, RALGAPA2, PLPP6, TMEM156, RPE, AP1B1, PCBD2, PSMC6, RBM12, TUBGCP6, TNPO3, RNF149, NGDN, GMDS, AGTRAP, NEDD1,
ILF3, BOP1, BUB1B, BCAP31, CDIPT, SCARF2, ILK, CACNA2D4, EIF4EBP2, TMCO4, NUDT18, CCDC88A, ZNF410, TXLNB, GLUD1, STAP2, UFD1, ITIH3, MINK1, LAX1, HECTD2, TRAJ23, RPL26, SRP14, RINL,
ARMC12, CLCN3, TSHZ1, ASPSCR1, PPM1F, SCFD1, UBE2S, WAPL, NOS3, AOX1, TBCB, SIK3, PYROXD1, PHF23, ATP6V1G1, GJC3, TBC1D5, GATA3, BBOX1, NEK11, UBALD1, TNC, SPON2, ADCY3, ZNF18,
EIF4A2, MLLT3, IL23A, HSPA4, ATN1, CNIH3, NPTXR, TSR2, EGLN1, ISG20L2, ACAD11, ENY2, ACOX3, POMP, PPP2R2D, WDR76, SYT7, GTF3C4, EXT1, DDX20, DNAAF5, CDKL1, EIF3A, ZNF628, XKR6,
HK3, CRYBA2, ENPP2, R3HCC1L, LAMTOR5, RABGGTA, PDCD1, SYNJ2, BCAR1, ZNF185, ERAL1, RNF187, SAMTOR, EGR4, OLFML2B, RCHY1, BCAM, BUB3, ZNF121, IKBKE, ZNF223, NUF2, ATP10A, RSPH6A, PMS1,
MT-CO1, GTF3C6, GANC, CRELD2, ALG12, ACTA2, CEBPZ, TAGLN2, FAM107B, RPN2, AANAT, IGLV6-57, POC1A, RAB8A, ALYREF, ZDHHC12, TCAF2, UBASH3B, RNF113A, SLC9D1, SH2D3C, CDC42BPG, ERCC3, GART, ACP6,
GPRC5C, ELOA, PLBD2, NSRP1, TMEM165, HAGH, AP5B1, INO80D, BBS2, ANP32A, ZNF575, RSAD1, FRS2, MPP1, SUGCT, TMC1, PRKCB, ZBTB39, IMPA1, WDR38, NBAS, MIGA2, METTL21A, IL18RAP, C1R,
PPT1, EMSY, NCAPG2, PRR5, HLA-DMA, TRIP13, ASPDH, ARG2, SMAP2, GTPBP10, ETV6, GIMAP1, ZNF215, LARP7, TFAP2A, ANKRD36, ZMAT5, GMPS, BCR, B4GALT1, ZMAT3, DDX39B, TMEM151B, PSD, ZAR1L,
DGAT1, FCGRT, SHISA5, ZNF24, ZBTB7C, TMEM231, SPX, COPS2, RPS23, PSAP, MYCN, PLPPR2, ATP5PD, TRAV17, FLYWCH2, NUP50, CUL2, REV1, P4HA2, CIB1, ZAP70, CTSS, ZNF791, ALDH9A1, RNF38,
KCTD16, GINS1, SEPHS1, ZNF443, ACBD6, SLF2, TRBV13, MCAM, STIMATE-MUSTN1, PPWD1, NPAS2, HR, AGMAT, RBM17, CYP2F1, RAB3D, CD83, LETM1, TRPM7, KCNA2, TMEM120B, LRRC42, BCAS4, ANXA7, TSN,
STARD9, UBR2, NPHP4, CAT, MAGT1, CENPQ, HLA-F, ELP2, ADAP2, RACGAP1, CIC, C20orf204, UROD, LUC7L3, TRGV5, ZBTB25, ATP5MC3, CA11, STK32C, AGPS, ZFP69B, PIGQ, CUL4B, IL2, ZNF35,
GGACT, DOC2A, SFRP4, ETS1, EFCAB7, ATG4D, PHLDB1, PAQR6, PAIP1, TNRC18, TRMT10C, AFF1, ABHD4, TMEM65, ABCB8, RD3, ALOXE3, MORC3, CLEC7A, TRAV6, TTC29, ZMYND8, PDK2, RFX3, VPS37B,
DDX6, NTHL1, KRT17, VNN2, SLC7A8, CCDC69, FAM185A, FBXO10, MRPS17, REC8, PTPN3, ARL6, VSIG10, PARVG, FFAR3, SMIM8, EDC3, MGAT2, HNRNPU, PCGF1, NLGN2, ZBTB17, TRIM52, UGGT1, DPAGT1,
PDCD6, YRDC, AP5Z1, ELF3, APTX, TTC1, MTRFR, SIPA1L3, RABEP1, PARP14, PELI3, SCARF1, GPBAR1, RRM2B, TMEM229B, NOXA1, GMPPB, CYCS, LDLRAP1, MRPL41, NDUFA11, DACT3, SH2D2A, ARL5C, RBX1,
KMT2C, TRIB2, TOMM6, DALRD3, DHRS4L2, STX16, SLC35B4, CISD2, PAG1, ZNF672, RHBDD3, OR2H1, SLC25A26, CGRRF1, GRK6, DBF4, ZNF83, TMEM43, HAUS6, C6orf52, ATP7A, SMIM9, RAC2, DIDO1, SLC5A6,
TNFSF11, MRPS18B, SNX18, FGL2, ZNF780B, GSTZ1, TCHP, ALS2CL, CDH9, SOD2, ARPC1B, PRUNE1, NKPD1, HSBP1L1, RASSF4, NKIRAS2, NDE1, RUSC1, DENND2B, OR51G1, CDK16, ZNF578, MBOAT1, DSCR8, ANP32E,
CPPED1, JUN, OGFOD1, STPG3, MRPS24, AMIGO2, COQ10A, ACAT2, SLC43A3, FLCN, PGP, BLK, ZZEF1, TIMM23B, PIGA, KLHL22, BRD3OS, ZNF165, ELAVL3, PGAM2, ANKRD13B, SPPL2B, CEP290, USP18, ZNF580,
TIGAR, VAV2, POLRMT, STAMBPL1, KAZALD1, PEA15, EAPP, ZNF461, ANKDD1A, WDR17, ADH5, CXXC1, KNL1, C5AR1, LRTOMT, PPAN, C8orf82, ACAA2, DDX41, RIC8A, TAF15, NSUN3, TBR1, CYB561A3, MEOX1,
MMUT, C3orf86P, PAPSS1, MR1, GATAD1, HADHA, COQ3, PHAX, CDR2, EZH2, GLCCI1, SMG5, GOLM1, DGKA, CALM1, CAMK1D, SMG6, INTS13, H2BC13, CHCHD5, FTCDNL1, XRN1, CLOCK, AUNIP, ZBP1,
IGSF9B, CDC123, LAYN, WRAP53, SSBP3, BLTP2, CHMP6, ZFYVE1, ANGPT4, DCAF16, RPL37, NDUFS1, METTL23, RBM11, SLC25A38, RBM28, STX1B, TMEM86A, ATP5MK, ZNF638, HYPK, C1orf50, P2RX1, PRKCSH, ASB3,
HIC1, STAT6, DRAP1, RTCB, ABCA3, RANBP3, CRISPLD1, REXO5, ZNF488, HCRTR1, PHC2, RMDN1, ATP5MJ, NHLRC3, CHIC2, NAGPA, PHF3, DDX39A, OSBPL11, DENND4B, ADAM28, PXK, TWF2, MPP7, METTL17,
SRCIN1, ZNF560, MRPS23, GLRX, ANKRD54, ACADSB, KANK2, ADIPOR1, WIPF2, CLN5, ZNF697, MOSMO, TTLL7, PCNX4, PDXK, ABCB9, LMBR1, ANK3, DIP2A, TRIM21, AMER1, GFUS, HARS2, TSNAX, LMO7DN,
BLOC1S1, SNAPC2, MYO5A, PLIN2, ALKBH2, RAB2A, MBNL2, MTMR2, FKBP8, CCDC122, ODC1, CHAMP1, SDCBP2, MED25, STUB1, SP140L, DPP9, BTBD10, RASL10B, MRPL44, CRLF1, ITGA10, SEC22C, SLC30A4, C16orf86,
IBA57, KIF3A, NPTN, SPAG6, ZC3H13, DGKH, BNIP1, GLUL, TAF9B, APBB3, KIF23, SNRNP200, S100A5, PTGES3L, NAA20, TBC1D10C, FLNB, PDIA6, GIMAP7, TRAV36DV7, UCK2, ERLEC1, CTNNA1, SS18L2, RPS6KB2,
CSPP1, AFAP1, NPPC, PANK4, TRIM28, CCT3, NOL7, CCAR1, UPF3A, SART1, DNAJA3, MAF1, ATP2B1, TUBE1, APAF1, LRWD1, KCNK5, ASNSD1, NSUN2, PARP3, NT5C2, CHLSN, BMI1, C1QTNF6, NOL11,
MTCH1, PPP5C, ZNF75A, LAMA2, NME6, IFIT1, PRR3, GALNT1, TIAL1, GPR157, PIP4K2B, LTBP3, BSCL2, INAFM2, PXN, LMAN2, PPP2R2C, CSNK1A1, CIAO1, MRPL28, SIT1, DEDD, SEC24C, PKN2, SORBS1,
CARD11, TXNL1, LIPH, ZNF644, TOR1AIP2, RPS15, CLCA2, CEBPG, DCUN1D2, TGIF2, DDX27, ZSWIM1, INHBA, NR1D1, SERPINB13, PPP2R1B, ARAF, TUBA1C, EFNB1, HSF2, PIGW, PLEKHM1, CA5B, PEX12, IL10,
CCHCR1, C3orf18, PGCKA1, LITAF, TSACC, FGR, NSMF, ZNF335, ALK, DHX29, PRELID1, DYNC1I2, ZNF230, NACAD, MAST4, PCYT2, IRAG1, MEF2A, SGO2, CLTCL1, SIRAL2, PINLYP, SLC66A2, TDRD3, VMAC,
BCL7B, DAP3, SLC25A11, PRR29, PJA1, ASF1A, DCTN5, ZNF726, PPP1R7, COG3, CUL1, EFNA3, TRAV2, ASCC3, ZNF319, EBPL, PIM1, FAM241B, EMP3, MEAF6, TAF13, MGME1, EGR2, WASF2, PLAU,
ALS2, MEF2C, AGGF1, PABPN1, CHMP1A, MAPKAP1, NBN, BRME1, MFAP1, RPS12, CLNS1A, IGFBP6, KMT5A, INO80E, RNF5, RLF, YIPF7, DDX31, LEKR1, POLR2K, CSNK1D, ABHD10, DYNLT2, ICAM2, ZNF334,
SPIN3, ZNF431, TAF4, YIPF1, TCTN1, SPESP1, PBX4, CUTC, TM2D1, DYM, TOP1, FRS3, RASL11B, PSMA4, ZNF417, DCLRE1B, SLC35B2, CRYZ, KCTD19, LRIF1, SNAI1, MAOA, KMT5B, INPP1, PDS5A,
PTCH1, IDUA, ISY1, GTF2H5, CD164, ZNF446, PITPNM1, LPAR6, PI4K2B, MED31, PDE4B, TRAJ27, ANKRD13C, DNAJC6, VPS51, TFE3, SPG21, HLCS, TIMCC, USP27X, CD274, TIMM50, ZCCHC4, NRROS, COPS7A,
EPAS1, STRN3, PPIP5K2, ZC2HC1C, GALNT18, AKT1, RMND5B, TRAJ41, OTUD1, C1orf74, GGCX, SEC61G, PKD2L2, UBAC2, RFX2, RAB44, SEMA4D, TLX2, EIF3G, ATP5MF-PTCD1, IPMK, GNG10, MT-ND3, ATP6V1F, PCSK4,
ZNF517, IL19, GARIN3, TPM4, CDC42SE1, AGPAT5, MNS1, CLDN23, MED10, ACVR1, KIDINS220, LIME1, UXT, MAGI1, MRPL15, FOSL1, JOSD2, C11orf98, PLXNC1, COMMD1, UPK3BL1, CCZ1, OR10V1, ARMC10, CISH,
ACTR2, DYNC2H1, WARS2, RALGPS1, PDSS2, CEP19, CEACAM1, SMARCC1, POMZP3, GSAP, PICALM, CDC42EP2, NOTCH2NLA, IVNS1ABP, SEMA3B, ADGRV1, PTK2B, AGPAT1, UCHL3, NOX5, TAS2R14, CENPS-CORT, PIGM, CERCAM, PIGF,
CCDC15, ADI1, BCKDHB, ZNF670-ZNF695, MPHOSPH8, FAM89A, OTUD6B, USP9X, CEP126, AMPD2, GIPC2, TSPO, ARHGEF18, DDIAS, ZNF3, FADD, ZNF211, MRPL21, ZSCAN26, SEC24A, ZNF367, CDK1, ZNF682, SLC39A13, PEX16,
FBXW11, F12, FDX2, ADISSP, LGALS4, ARSK, ARID3B, NBPF12, PIK3CG, HSPB1, MANBA, POLE, NIBAN1, SLC38A8, ZNF610, WDR45B, CARM1, ING5, GOT2, SCAF4, ARHGEF3, PPME1, CNNM2, DESI1, NFE2L2,
DCAF4, MAP7D1, UNC13B, LRRC40, TTC39B, GNG12, PLEC, MX1, ABRACL, PGD, UPF2, KRTAP23-1, MKRN1, TESPA1, ZNF57, RFK, C6orf141, YWHAQ, EHBP1L1, ATXN2, CDPF1, COPA, CCNB2, KCTD10, RAD18,
PREP, REEP4, SMC4, KHK, RPL36, PIP5K1C, UQCRH, NR3C2, TAF1, IRAG2, RGL2, USP33, BMP8B, GSE1, MT1E, CA13, USP1, CHRNG, HYKK, FLAD1, AP1G1, HMSD, ANKLE1, ESD, ZKSCAN5,
ARID2, LYRM2, MPHOSPH9, SERTAD3, GNA14, SCN1B, RBM15, HS3ST3B1, MRTO4, FLVCR1, ANKRD34A, DYNC2I1, TCEAL1, SMPD1, USF1, PRR25, ARMC8, ZNF780A, ATXN7L3, P2RY1, R3HDM2, MDC1, SMIM13, CHKA, NPY1R,
CMSS1, TEX38, DAND5, BTBD9, CLK1, SP9, S1PR1, CCNL1, ZNF438, DYNLT2B, EPSTI1, TSC22D2, ECSIT, SUSD4, EIF4E3, QSOX1, TMED4, HSDL2, SFPQ, ASAH1, SLC2A1, SLC25A37, SLC25A34, UBE3D, RBM4,
SLC34A1, SRM, DKC1, EFHC1, DEPTOR, TBX20, NDP, MBNL1, GDI2, CCDC136, ATL3, DYRK4, SDR42E1, PATZ1, ATP6V1C1, ACADM, KDM5D, LOC100505841, POLR1C, MRPL45, MYOM2, CHEK2, NIPBL, GBA2, SHC4,
HMMR, CRTC2, ZDHHC9, NPC1L1, ZNF227, ZNF548, MMP13, GTF2A2, OSBPL3, CD79B, FAM53C, EDDM13, ATP6V0A2, SH3BP2, OSER1, TSC22D4, HSD17B6, ERP29, CES3, RPS2, ZNF607, SMAD2, GNB2, PPIA, SLC16A8,
ZNF146, MSL2, RTL8B, MAPK8, PEX2, AP1S1, INTS10, SNTA1, NME1, EME1, CAPS2, SYCE1L, COMT, GIT2, C9, KDM6A, HMGB2, EPC1, ITPR1, ZNF671, PGAM5, RPUSD1, RAB5A, KCNH1, MTHFD2,
VASH2, CRLF2, GON4L, VIPR2, CWC27, TCP11L2, MGST2, SPSB3, SRSF6, MRPL33, PAFAH1B2, PTPN23, BNIP3, NHSL1, RBMS1, LRP11, ADCK1, MED18, LPIN3, TNFAIP3, PCYOX1L, SNRPN, TRAJ22, CSF3R, TOMM5,
GZF1, DGCR2, ASTN2, SNTB1, BCAS2, GNAI3, ARRDC3, DFFA, PARK7, CRYBG3, TMEM167B, KATNAL1, USP53, ZNF502, FAM120C, KLRB1, TRA2B, GSTO1, LHFPL5, ENTPD6, ZNHIT1, BLOC1S5, RNF212, SATB1, URM1,
PELI1, RNF170, ZNF426, FAM110C, SRSF5, TP53INP1, LEF1, PRPF18, NIPAL1, PPP2R3C, CCNDBP1, NAA60, SUMO1, FAHD2A, MXRA7, PHLDB3, SYT1, HHAT, RGCC, ADIPOR2, ISG15, PARP8, ZNF841, ITK, ANKRD46,
NID1, PPP2R5C, RTEL1-TNFRSF6B, CCDC146, VPS39, SERP1, ANKRD23, MTMR9, RNF43, NDC1, TTLL6, MMP25, LY75, B3GNT3, RHPN1, ZNG1A, PLAA, BRIP1, ZNF658, CNBD2, MIXL1, SEPTIN7, TEC, THUMPD3, SSH3,
MITF, NADSYN1, ZC3H10, ZNF707, MGA, NICOL1, SLC31A2, NANOS1, CORO6, PSPH, ALDH6A1, SPSB2, RBM14, ATG16L2, BROX, TIGD6, C9orf40, UBE2M, KCNAB2, IL12A, RBM47, ZNHIT2, CEP44, CAPN15, ZNF740,
PPP1R42, B3GNT8, DUSP11, CASP2, DHX36, FAM13A, ATAD2, CRK, NFKBIL1, FURIN, CTNND1, JAML, STRAP, BFSP2, FYN, HDLBP, IFRD2, VLDLR, NPLOC4, ZSCAN16, SPTLC2, SLC38A2, HSPA1A, NAPRT, SYT14,
NCAPH2, SYNGR4, MUC17, RAD51, NCOA6, CREM, RASSF7, EVA1C, GP6, ACAP3, MYSM1, CNTN1, LPCAT2, CTSA, GGA2, C10orf143, DHX58, POLQ, ZNF710, RAB11FIP2, C1D, SSH1, CEP76, CCDC144A, LRRC59,
FANCA, GPATCH11, BRMS1, UBR3, PABPC1L, RCAN2, ADK, ATG4C, CYC1, EPHB3, SAC3D1, DUSP14, SCAMP4, KIRREL2, MYO19, DUSP23, MFSD6, DOP1A, MYORG, IL21, KHDRBS3, HESX1, HDAC11, YBX1, PIKFYVE,
RPS6KC1, TMEM182, CDCP1, PDE1B, CHKB-CPT1B, ADAMTS10, KLHL35, ZNF221, ROBO3, SLC35E2B, TRAV13-1, MTIF3, ARHGAP12, DCDC2, ARL8B, MAML1, SMCHD1, MAPK6, DYNLT3, TM2D3, FNDC3A, LRPPRC, CRAMP1, UNK, DBNDD1,
UBE2Z, ST8SIA4, ATP8B3, PSMG3, MDH1B, ZSWIM3, ARHGEF17, NMT1, NR2F6, PRRC1, ADM5, GNPTG, C19orf48P, UQCC6, PM20D2, NUP107, NAA16, ZMYM2, RGS9, PDCD2L, MECOM, LSM11, CHML, ATG12, C17orf58,
PLEKHJ1, HAUS3, RASL11A, KHSRP, TRIM41, C8orf48, CENPI, SULT6B1, FERMT3, ZNRF1, TAFAZZIN, SELENOO, MLH3, NIPSNAP2, LPAR5, MADD, LTBP4, CCND3, ACTN3, ZNF226, DNAAF2, ATR, CAND1, TULP3, PLEKHH1,
VWDE, ZCCHC2, SIRAL1, BIN3, PIN1, PPP1R16A, MKNK2, ZNG1C, ZNF713, ALG8, APEX2, RPL4, STIP1, AAMDC, WDR33, EIF4B, TREX2, TSHZ2, COPS8, NKAIN1, TP53, KCMF1, GSTM2, CBX5, ALG10,
FOXN3, TIMM9, DVL2, BICD2, FAM167A, DAGLB, ZNF611, ADCY9, COQ10B, DUT, PATL1, SLC71A2, HDIP1, ANKRD13A, SNUPN, EXT2, GJA1, RNF32, ABLIM2, MAP1LC3B, ZNF587B, GRIPAP1, SAP130, TRAPPC8, EID1,
GCSAM, BET1, ANAPC16, CYBRD1, CHCHD10, FIZ1, KLC1, SLAMF7, ABHD16A, OCIAD2, IPO8, UBAP2, POLA1, MBD4, AOPEP, CXXC5, TNNI3K, ACP1, ANG, TSPOAP1, NRBP2, OPALIN, LFNG, CNDP2, CCDC93,
ADRA2B, ZNF773, MRGBP, NLRP1, ATP2A1, LHX3, KRTAP21-3, ADAM10, SPCS3, ITPRIP, TCTN3, E2F5, PGM3, SPON1, MACF1, SNRNP27, OXNAD1, EFNB2, PCIF1, CYP20A1, TMEM132B, RITA1, PSMC1, RAVER1, LRFN4,
BORCS8, ZNF862, NRIP3, DPCD, NINJ1, ADGRE5, RALA, PPL, RAB4B, MBTPS2, TMEM9, RPP21, THAP11, TRBJ1-2, SEC63, NPR1, ACIN1, ADA2, DORIP1, RGS19, TBC1D14, BAG1, CYSRT1, TMEM63B, TTC17,
MAP3K20, TSEN54, RPL5, PHLDA3, PAOX, FGF3, MVK, TRAJ12, TNIP3, PSMB10, ANKS1A, LUZP1, NLRC5, RAD51AP1, GSPT2, COPB1, MED4, PRR35, B3GALT6, ZFAND6, XTBD1, TAF9, CYB5A, PKIG, SF3B3,
PBLD, ASPHD2, CTSB, ZNF160, PITRM1, DHRS7, NR1D2, ZW10, RBFOX3, MZT2A, CYB5R4, LRRC63, ACRBP, FAM199X, IKZF2, GSK3A, GTPBP3, PPP1R16B, GNAS, SLC1A1, HS2ST1, TAF7, SLC3A2, CACNB1, TFIP11,
PALLD, NFATC2IP, SARS2, JMJD6, ZMYND10, NUMA1, ZNF652, STX1A, NDUFB5, RGS14, DYRK3, RPS10, WDFY2, GPALPP1, KDM2A, HSPB9, MKRN2OS, CNPPD1, RECQL5, ZFP37, METTL5, DNAJC21, SRPRA, DEF6, LITAFD,
DYRK2, APOBEC3A, MKS1, RNF103, ARHGAP26, MANEA, POLR3GL, SLC26A2, SEM1, ZFAND1, ADCY6, NUP155, SSR2, OVOL3, FOXRED1, IGSF8, TP53BP2, ALDH3A2, MFSD12, OPTN, KDM3A, TTC38, CIMIP2B, BAMBI, NUP88,
HMGN3, TRMT44, DHX37, CD44, AHCYL2, ZNF829, B4GALT6, PRKRIP1, MYO15A, TENT4B, RHBDD2, SACM1L, TMEM25, IRF2BP2, FOXO6, UQCRQ, TOR4A, MCM5, TMEM218, NFKBIZ, PPP4R4, SETMAR, ZNF286A, RNF121, EIF3B,
TSEN2, ADPRM, NRP2, GDF9, PPM1L, PISD, RMI1, ASS1, TFDP2, CCDC40, ACER2, SERBP1, PKN3, ATP6V0E1, ZFHX2, SBK1, PINK1, ABCB7, ZNF200, NAE1, NUP214, RASSF1, DDX19B, METTL3, ZNF526,
AZIN2, SAAL1, RNH1, ANKRD16, ARL6IP4, C11orf42, PCYOX1, HOMER1, SOCS7, AMMECR1, TBCK, ZFP36, SOAT1, RRP7A, DYRK1A, KLHDC8B, TMEM107, MNX1, CD58, BICD1, PRDM15, KCTD17, ISOC1, IL17RA, GRHPR,
YAP1, DTHD1, UTP11, PAFAH1B1, PEX39, PLP2, RBMXL1, ZNF76, UTP15, EPHA4, NAPB, CHD9, ACBD4, PIP4P2, NDUFA10, EIF5A, IFT172, CHD4, SLC20A2, PGLS, API5, CACNG2, RAB37, RIN1, MICOS10-NBL1,
GFPT2, CDC14A, IFT74, SMU1, SIGMAR1, SEPTIN1, HSD17B10, C11orf68, DHH, KLHL36, CINP, ALDH1B1, USP15, SFTA3, CD36, TM9SF1, N4BP2L2, C2CD3, MAP6D1, RDM1, TRAJ17, HAUS7, TRBJ1-6, SETBP1, ATG13,
ZNF770, RBM6, RFLNA, UNC5C, RAPH1, KIF2A, CHD3, RGS5, BRD10, CEP162, SDF4, C2orf81, BRCA1, ASH1L, CEP57L1, CCDC152, DNAJA4, ZMAT1, MVD, RBM8A, IL1RAP, SKP2, PITX1, CHUK, STK11IP,
BAIAP2, POC5, DNAJC8, STK3, SPG7, EHMT2, H1-2, PSKH1, NSMCE4A, YY1, SNX30, ABCA1, RNF208, CYB561, ANKRD50, SLC37A3, STK11, ANAPC11, PNKP, PLAUR, HSF1, CCDC43, IPO4, RAB11FIP3, DISC1,
MARK3, SAMD9, EEIG1, RCC1L, MYCBPAP, B3GAT3, ARHGAP9, CSNK1G2, PSMG2, ARL6IP6, ANAPC13, SRA1, FSTL3, ACADS, CCDC6, WDR45, HUWE1, RHOV, RP9, ATP5IF1, ITGB7, LACTB, UNC119, COMTD1, SNX17,
MMP9, LIN9, CASKIN2, ETV2, SSR3, NIPSNAP3B, TRBV7-2, PAM, HNRNPAB, DTX3L, SH3GLB2, MBLAC2, SUSD6, ZSCAN31, STRN, METTL4, ZNF790, CLMP, MRPL20, REPIN1, R3HDM1, PPP1R9B, NAA25, MRFAP1L1, CCDC51,
TCEANC, UHRF1, C1orf174, MPI, TRAC, NRDC, PRPF19, AIF1, PUS7, DCAF5, ZNF234, PCSK5, ARPP19, TAOK2, COL6A1, APLF, MANF, HNRNPK, CFAP54, COL7A1, FLYWCH1, PFKL, WIPF1, METRNL, ANKIB1,
TSPAN3, ZNF662, PRIM1, ANP32B, COXFA4L2, S100A2, STAG3, SENP3-EIF4A1, POLR3H, ANKRD60, AAK1, TMEM87A, PITPNM3, TUBGCP3, RC3H1, GLMN, PGAP2, NSMCE1, ELOVL5, ETNK1, FAM111B, TICAM1, TIMM21, FXR2, TMEM70,
MEAK7, TRAP1, CCDC126, RIGI, NECAP1, PACSIN3, LTBP1, YME1L1, GLYR1, GPX1, ZNF524, ZNF287, ZNF133, APOL3, KIF20B, HPS5, CHRD, WDR36, ZNF695, ST3GAL1, GCAT, CCDC9, SLC12A6, ZNF85, SERPINB1,
ELAC2, CA10, GLRX5, CGGBP1, GPD2, FANCL, SANBR, GTF2H2C, MYOF, HPCAL1, PRRC2C, RLIG1, CHMP7, TIMM22, LYAR, ACCS, FZD3, SLC35A1, MCUB, SHMT2, ANKHD1-EIF4EBP3, WDTC1, PBXIP1, ZNF605, NOLC1,
MPND, USP16, KIAA2013, PAK3, NAT1, NPM2, CENPC, ZC3H12A, AMIGO3, BCL7A, FBXL20, CDCA4, STIL, ARHGAP31, ZNF649, HOXA5, TTC7B, TRIM69, PDGFRB, TXNDC8, CYSLTR1, ZNF91, THAP4, MBP, CHD1L,
AMFR, SLAMF8, CORO2A, MIER2, SCPEP1, MTF1, PPP6R3, BAIAP2L1, SLC35D2, LRRC58, CDC7, CNOT2, MSL1, TRAPPC3, COA5, WASHC3, LUC7L, C19orf25, GET4, PROX1, TRAJ34, CREB3L3, FLNA, ZSCAN12, NCAPH,
ABHD1, CSNK1G3, MCM10, NOP10, APBA3, TXNDC15, LPGAT1, ARL6IP5, CDK2, ZNF598, ORC4, CERS1, NEIL2, RPP40, SPATA1, MSH5, NDRG1, PAK2, TNF, BCAP29, TAP2, SOX7, GLS2, SLC39A10, S100A11,
TJP1, NUP153, CKAP2L, GFER, SIAH2, YIPF2, MORN4, MERTK, PA2G4, TCEAL8, AAAS, RTCA, PRKCQ, MAML3, C11orf65, HYAL3, GNPDA1, TNFRSF4, AKAP6, KLHDC9, FBXO46, DDX51, ELAC1, RAPGEF6, CCDC66,
BEX2, RUNX3, GFPT1, TMTC2, THUMPD2, HMGA2, CFAP95, UBE2N, PHKG2, ARMH1, SNX24, ANKRD13D, GIN1, CDC20, FMNL1, URB2, ARHGEF7, ITGAX, TULP2, UBN2, DOK4, MAPK1IP1L, KIF15, ST13, AIG1,
H2BK1, HARS1, ZNF281, HGFAC, CALHM2, CAPN7, PLS1, SSNA1, TWSG1, G2E3, FARSA, SLX4, ASXL1, ATP6V1A, ELF2, FAM241A, SIRT7, RNF25, REEP2, TOR1AIP1, CYREN, TCP1, PRKAB2, LBH, LRP12,
TRAJ39, IFI44L, WSB2, IRF2BP1, APMAP, CNTROB, UQCRC1, NDUFB9, ZNF260, KHDRBS1, TTYH1, SRP54, SLC25A51, ACP2, IMPA2, SORD, MPZL2, ZNF140, HADHB, CLDN1, SLC2A11, CDC34, HNRNPA3, ANAPC10, NFU1,
ZNF321P, NR6A1, EDEM2, CUL7, AZIN1, VAMP4, ZNF540, MSH4, TCEANC2, TRAT1, ECI1, PIERCE1, ADARB2, CACNA2D2, GMPPA, SLC1A4, MCM9, RAB33B, ZNF154, PRPF3, IRAK1, LHB, ANKRD10, ZNF888, MTMR12,
THAP7, PSMA7, CDK6, NDRG4, ROM1, TM7SF3, STK17A, TRAJ31, FBXO48, PRRG4, EXOSC1, CLEC16A, TTC5, ANXA4, TEAD1, ATP6V1E1, TDRD9, ETV4, LEPROT, ZC3HC1, BECN1, CENPF, RHOC, IDH2, FOXK1,
FAH, HIVEP2, APOA2, SIX5, SP2, SET, PANK2, AKAP5, MAIP1, TAB3, WIPI1, COG1, TSLIG1, OSBP2, TRAF5, VEGFB, TIMP2, PLGRKT, RANBP6, H3C1, HERC5, HADH, TNK1, KMT2A, PLIN3,
LRIG2, SAP30L, TRBJ2-2, DMXL2, ANKRD35, PCDH12, BRMS1L, CSRNP2, ENC1, GPR162, TMEM259, IRAK1BP1, HAPLN3, YKT6, MAL2, CNBP, TRAK2, ITGB1, GPKOW, RBMX2, TFCP2, HTR5A, CCR7, CDYL, ASF1B,
MKNK1, NDUFS5, MYCBP, UBA2, PAN2, SIRT5, BLTP3A, BICDL1, EIF1, INCA1, GBF1, EXOSC5, LMTK1, DNAAF1, ADO, TUBA4A, RXFP4, RALGPS2, FAU, BMAL2, CNR2, TCF7, ZNRF2, VAT1, PRPF40B,
VPS16, PNMA2, SRFBP1, TIMM13, VAV1, RPLP2, PBX1, EXTL3, WDR41, CCDC28B, ZNF84, ARHGAP45, HPF1, CLIC2, CHCHD3, NFE2L1, VTA1, UBXN10, TTC9C, AKAP11, HDAC9, FMC1, RCBTB1, ZFP62, MUC4,
SH3RF1, SLC4A2, CCDC134, DEMA1, OXCT1, AFG2B, ZNF761, CAAP1, E2F4, TSPAN4, ABHD14B, RASGEF1C, VPS35, COMMD9, SGPL1, UBE2Q2, SYT5, NUDCD1, PFDN6, DLEU1, CWF19L2, AKAP12, ARHGAP11B, ZNF566, ATXN10,
CORO1C, ANTKMT, MARK4, LYRM4, GNE, ISLR2, FOXM1, ARMCX3, LTF, TMEM250, CAMTA1, RPL27, ZNF850, MOSPD1, DNAJC28, SPIN4, SMARCB1, KIF18B, BCL6, MRPS15, TPD52, LRRC49, SLC9B2, TBC1D9B, TPPP,
CARMIL3, PLRG1, BACH2, ZNF654, PPA2, NSD2, AREL1, DAO, FAM234B, SYTL1, ARHGAP27, WDR5B, RPL24, RETREG3, ACTR10, ENOPH1, CABIN1, DYNLRB2, MAPK7, FKBP2, CHFR, PHIP, SAMD10, VPS13C, STK17B,
ZNF69, GTPBP4, BAZ2A, AIM2, NCKAP1L, KRT5, SNRNP70, SCRN2, NR1H2, VRK1, BBS7, PSME3, URGCP-MRPS24, DECR1, TMEM221, PHF8, GPSM1, TMEM198, NCAPD3, TMEM132A, ELP6, ETV3, RTRAF, INAVA, GOLT1B,
NEDD9, RASA1, ACBD5, WHRN, MSH3, SLC23A1, SAP30BP, NSMCE2, GRAMD1A, SPIN1, SLC25A17, ATP6V0E2, INTS2, IRF9, NFYA, ZNF518B, DRAM1, PCLAF, TSLIG3B, C3, PWWP3A, LIMS1, ST7L, TRAF6, UQCC4,
TRIM33, PLPBP, MXD3, PLEKHF2, UBXN1, RPL35, DNTTIP2, SIGLEC12, SYTL2, ZNF572, DGKI, AP1S2, SLC25A13, MAPK1, TRAV12-3, CNOT12, FKBP11, CXCL10, INAFM1, FGF18, TMX2, SMAD3, PKNOX1, GPR18, ID2,
CNTN2, NBPF1, MAP4, PRDX5, ODF2L, RPS6KA4, TM6SF2, B3GNT2, OAS2, ZNF571, SMAGP, ANKFY1, MED12L, ACTRT3, JTB, C2CD4A, CTTNBP2NL, VDAC2, SMCO4, RASGRP4, AFG2A, ATP8B4, SORL1, ASB7, RUVBL1,
TEX14, KIAA1217, HTR3A, KLHL9, CLSTN1, MT-CO2, IL15, WIPI2, DDX28, VHLL, KCTD20, HDHD5, SLC38A6, TMCO1, CABLES2, VAMP3, AKR1E2, MMS22L, DLEC1, CLU, DUSP12, TPCN2, CCDC71, ABHD6, ATP1B2,
ZNF827, IKBKB, PPP1R18, TREX1, TAF1D, CSAD, MAP3K3, TSPAN10, PTPN21, STK40, IFITM10, CHRAC1, HSP90B1, AMN1, RAP1GAP2, STX17, CREB3L4, RHBDF1, ACOT7, LRRC24, SMIM7, GATB, PRDM8, PRKDC, CLPX,
EIF1AY, KLHDC8A, H1-0, ACAP1, DUS4L, DDX17, RNF20, SNRPG, PCNX2, SEPTIN9, MRPL38, IRF2BPL, FAM20B, SLC44A1, SOX15, KRAS, ZSWIM4, CA2, MCF2L, APOOL, RPS24, TTPAL, HES4, ACTR6, MIDEAS,
ANO9, CLGN, EMCN, PSMD8, PSMB9, PSRC1, SLC25A32, SH3RF2, FAXDC2, GABRA3, CIRSR, MRPL18, LYST, FYCO1, TFG, PHTF2, TFPT, TXNIP, ATP2A2, SUMF1, MDM4, RPS29, UBE2O, DBR1, LAGE3,
EIF4ENIF1, KRR1, TROAP, ARL15, ODAD3, GRAMD2B, ANGPTL6, TMEM184C, TYK2, IGF1R, BZW1, SLC24A1, SMIM26, FBXL3, CBFB, MSRB1, JPH4, CRYGN, DVL1, ASPH, ANXA1, FAM174A, ABI3, PSG7, RFXANK

Transcription factor: MAF (MAF bZIP transcription factor)
